Organism: Mus musculus
Source: Alliance of Genome Resources curated wild-type expression
Aspect: anatomical structure

Genes expressed here (18):
- Ufd1 (ubiquitin recognition factor in ER-associated degradation 1): (TS15, RNA in situ) PMID:11578863
- Eftud2 (elongation factor Tu GTP binding domain containing 2): (TS15, RNA in situ) PMID:31276534
- Slit2 (slit guidance ligand 2): (TS19, RNA in situ) PMID:10433822; (TS13, RNA in situ) PMID:10433822; 1 more
- Hey1 (hairy/enhancer-of-split related with YRPW motif 1): (TS14, RNA in situ) PMID:10588864; (TS15, RNA in situ) PMID:10588864; 2 more
- Bmp4 (bone morphogenetic protein 4): (TS14, RNA in situ) PMID:19393343
- Cdc45 (cell division cycle 45): (TS15, RNA in situ) PMID:11578863
- Dsp (desmoplakin): (TS15, RNA in situ) PMID:17576135
- Emid1 (EMI domain containing 1): (TS17, RNA in situ) PMID:10322635
- Esrp1 (epithelial splicing regulatory protein 1): (TS15, RNA in situ) PMID:23233200
- Meis2 (Meis homeobox 2): (TS14, RNA in situ) PMID:9337137
- Hey2 (hairy/enhancer-of-split related with YRPW motif 2): (TS15, RNA in situ) PMID:10588864
- Irx1 (Iroquois homeobox 1): (TS15, RNA in situ) PMID:11714685
- Vgll2 (vestigial like family member 2): (TS15, RNA in situ) PMID:14516696
- Jag1 (jagged 1): (TS15, immunohistochemistry) PMID:33505317; (TS15, RNA in situ) PMID:33505317
- Lrrc4 (leucine rich repeat containing 4): (TS17, RNA in situ) PMID:18848646
- Sulf1 (sulfatase 1): (TS19, RNA in situ) PMID:17593974; (TS15, RNA in situ) PMID:17593974; 1 more
- Id1 (inhibitor of DNA binding 1, HLH protein): (TS15, RNA in situ) PMID:1361374
- Slit3 (slit guidance ligand 3): (TS15, RNA in situ) PMID:10349621; (TS17, RNA in situ) PMID:10433822; 1 more

Further genes annotated to more specific terms (39):
Ccbe1, Cd44, Cdkn1a, Chrd, Cobll1, Dusp6, Epcam, Etl4, Eya4, Fgf8, Foxi3, Gsc, Hes6, Hmx3, Hoxb1, Hoxb3os, Hoxb5, Kit, Mki67, Msx1, Nav2, Nkx2-3, Nog, Osr1, Pax3,
Pbx1, Plet1, Prrx2, Ptch1, Sfrp2, Six2, Sox10, Sp5, Tlx1, Vegfd, Wnt11, Wnt4, Wnt9b, Zfp704

Structure: branchial groove
Identifier: EMAPA:32750
Parent terms: part of branchial arch
Child terms with annotated genes: 1st branchial groove (30); 2nd branchial groove (20); 3rd branchial groove (12); 4th branchial groove (3); branchial groove ectoderm (21); branchial groove epithelium (6)
